TENT5C (Homo sapiens): relations recorded in curated interaction databases

TENT5C interacts with ACAA1 (BioGRID) [PMID 32963011]; ACAT1 (BioGRID) [PMID 32963011]; ACO2 (BioGRID) [PMID 32963011]; ACTN4 (BioGRID) [PMID 32963011]; AK2 (BioGRID) [PMID 32963011]; AK3 (BioGRID) [PMID 32963011]; AKR1A1 (BioGRID) [PMID 32963011]; ALDOA (BioGRID) [PMID 32963011]; ALDOC (BioGRID) [PMID 32963011]; ANP32E (BioGRID) [PMID 32963011]; ANXA5 (BioGRID) [PMID 32963011]; ANXA7 (BioGRID) [PMID 32963011]; AP2B1 (IntAct/BioGRID/HPRD) [PMID 16189514]; ATIC (BioGRID) [PMID 32963011]; ATP6V1C1 (BioGRID) [PMID 32963011]; BCCIP (BioGRID) [PMID 32963011]; CAPNS1 (BioGRID) [PMID 32963011]; CCAR2 (BioGRID) [PMID 32963011]; CCDC88A (BioGRID) [PMID 32963011]; CIAPIN1 (BioGRID) [PMID 32963011]; CKAP4 (BioGRID) [PMID 32963011]; CLPP (BioGRID) [PMID 32963011]; COPS5 (BioGRID) [PMID 32963011]; COPS7B (BioGRID) [PMID 32963011]; CPD (BioGRID) [PMID 32963011].
TENT5C interacts with CPNE1 (BioGRID) [PMID 32963011]; CTU2 (BioGRID) [PMID 32963011]; CYB5R3 (BioGRID) [PMID 32963011]; DAZAP2 (IntAct/BioGRID/HPRD) [PMID 16189514]; DCPS (BioGRID) [PMID 32963011]; DCTN2 (BioGRID) [PMID 32963011]; DLST (BioGRID) [PMID 32963011]; DPYSL2 (BioGRID) [PMID 32963011]; EEF1B2 (BioGRID) [PMID 32963011]; EEF1D (BioGRID) [PMID 32963011]; EHD4 (BioGRID) [PMID 32963011]; EIF3D (BioGRID) [PMID 32963011]; EIF3G (BioGRID) [PMID 32963011]; EIF3M (BioGRID) [PMID 32963011]; ELAVL1 (BioGRID) [PMID 19322201]; ENO1 (BioGRID) [PMID 32963011]; ETFA (BioGRID) [PMID 32963011]; FAHD1 (BioGRID) [PMID 32963011]; FARSB (BioGRID) [PMID 32963011]; FDFT1 (BioGRID) [PMID 32963011]; FH (BioGRID) [PMID 32963011]; FNDC3A (BioGRID) [PMID 32963011, 32966780]; G3BP1 (BioGRID) [PMID 32963011]; G3BP2 (BioGRID) [PMID 32963011]; GLOD4 (BioGRID) [PMID 32963011].
TENT5C interacts with GLRX3 (BioGRID) [PMID 32963011]; GSTK1 (BioGRID) [PMID 32963011]; GSTO1 (BioGRID) [PMID 32963011]; HDLBP (BioGRID) [PMID 32963011]; HEXB (BioGRID) [PMID 32963011]; HNF4A (BIND) [PMID 14988562]; HNRNPA2B1 (BioGRID) [PMID 32963011]; HNRNPD (BioGRID) [PMID 32963011]; HNRNPH1 (BioGRID) [PMID 32963011]; HNRNPH2 (BioGRID) [PMID 32963011]; HPRT1 (BioGRID) [PMID 32963011]; HSD17B10 (BioGRID) [PMID 32963011]; IDE (BioGRID) [PMID 32963011]; IDH1 (BioGRID) [PMID 32963011]; IMPDH2 (BioGRID) [PMID 32963011]; KHDRBS1 (BioGRID) [PMID 32963011]; KHSRP (BioGRID) [PMID 32963011]; LAP3 (BioGRID) [PMID 32963011]; LDHB (BioGRID) [PMID 32963011]; LTA4H (BioGRID) [PMID 32963011]; MAPRE1 (BioGRID) [PMID 32963011]; MDH1 (BioGRID) [PMID 32963011]; MDH2 (BioGRID) [PMID 32963011]; MTAP (BioGRID) [PMID 32963011]; MVP (BioGRID) [PMID 24722188].
TENT5C interacts with NACA (BioGRID) [PMID 32963011]; NAMPT (BioGRID) [PMID 32963011]; NAXE (BioGRID) [PMID 32963011]; NDRG1 (BioGRID) [PMID 32963011]; NIT2 (BioGRID) [PMID 32963011]; NPM1 (BioGRID) [PMID 32963011]; NSDHL (BioGRID) [PMID 32963011]; NSFL1C (BioGRID) [PMID 32963011]; NUDC (BioGRID) [PMID 32963011]; NUMA1 (BioGRID) [PMID 32963011]; OXSR1 (BioGRID) [PMID 32963011]; PARK7 (BioGRID) [PMID 32963011]; PBDC1 (BioGRID) [PMID 32963011]; PDHB (BioGRID) [PMID 32963011]; PDIA6 (BioGRID) [PMID 32963011]; PFKL (BioGRID) [PMID 32963011]; PGAM1 (BioGRID) [PMID 32963011]; PGAM2 (BioGRID) [PMID 32963011]; PGK1 (BioGRID) [PMID 32963011]; PGM1 (BioGRID) [PMID 32963011]; PHB1 (BioGRID) [PMID 32963011]; PLK4 (IntAct/BioGRID/HPRD) [PMID 16189514]; PLS3 (BioGRID) [PMID 32963011]; POLR2C (BioGRID) [PMID 32963011]; PPAT (BioGRID) [PMID 32963011].
TENT5C interacts with PPP1R7 (BioGRID) [PMID 32963011]; PRDX2 (BioGRID) [PMID 32963011]; PRDX6 (BioGRID) [PMID 32963011]; PRKN (IntAct/BioGRID) [PMID 24722188]; PSMA1 (BioGRID) [PMID 32963011]; PSMA2 (BioGRID) [PMID 32963011]; PSMA3 (BioGRID) [PMID 32963011]; PSMA6 (BioGRID) [PMID 32963011]; PSMB10 (BioGRID) [PMID 32963011]; PSMB4 (BioGRID) [PMID 32963011]; PSMC1 (BioGRID) [PMID 32963011]; PSMC4 (BioGRID) [PMID 32963011]; PSME1 (BioGRID) [PMID 32963011]; PSME2 (BioGRID) [PMID 32963011]; QPRT (BioGRID) [PMID 32963011]; RAP1GDS1 (BioGRID) [PMID 32963011]; RARA (BioGRID) [PMID 32963011]; RHOXF2 (IntAct/BioGRID) [PMID 25416956]; RSU1 (BioGRID) [PMID 32963011]; RTCB (BioGRID) [PMID 32963011]; SAR1A (BioGRID) [PMID 32963011]; SARS1 (BioGRID) [PMID 32963011]; SEPTIN7 (BioGRID) [PMID 32963011]; SEPTIN9 (BioGRID) [PMID 32963011]; SF1 (IntAct/BioGRID) [PMID 26420826, 32963011].
TENT5C interacts with SMC3 (BioGRID) [PMID 32963011]; SQSTM1 (BioGRID) [PMID 32966780]; STOML2 (BioGRID) [PMID 32963011]; SUCLG2 (BioGRID) [PMID 32963011]; TPD52 (BioGRID) [PMID 32963011]; TPI1 (BioGRID) [PMID 32963011]; TRIM27 (BioGRID) [PMID 33251042]; TRIP6 (IntAct/BioGRID/HPRD) [PMID 16189514]; TXNL1 (BioGRID) [PMID 32963011]; UBQLN1 (BioGRID) [PMID 32963011]; USO1 (BioGRID) [PMID 32963011]; VAPA (BioGRID) [PMID 32963011]; YARS1 (BioGRID) [PMID 32963011]; YWHAE (BioGRID) [PMID 32963011]; YWHAZ (BioGRID) [PMID 32963011].